# Complement component 3 deficiency

Organism: Homo sapiens
Source: DisGeNET, all sources
Class: Disease or Syndrome

Score 0.3 or more (1):
- C3 (complement C3)

Score below 0.1, mostly text-mined (5):
APP, ATN1, CFH, IFNG, NALF2

UMLS: C1332655
